Organism: Homo sapiens
Source: miEAA, miRWalk GO mature

microRNAs (28):
- hsa-miR-93-3p
- hsa-miR-1296-5p
- hsa-let-7a-5p
- hsa-miR-671-5p
- hsa-miR-21-5p
- hsa-miR-92a-3p
- hsa-miR-26b-5p
- hsa-miR-484
- hsa-miR-23b-3p
- hsa-miR-335-5p
- hsa-miR-16-5p
- hsa-miR-98-5p
- hsa-let-7e-5p
- hsa-miR-18a-3p
- hsa-miR-155-5p
- hsa-miR-24-3p
- hsa-miR-125b-2-3p
- hsa-miR-1-3p
- hsa-miR-25-3p
- hsa-let-7c-5p
- hsa-miR-455-3p
- hsa-miR-301b-3p
- hsa-miR-652-3p
- hsa-let-7b-5p
- hsa-miR-196a-5p
- hsa-miR-877-3p
- hsa-miR-30c-5p
- hsa-miR-100-5p

microRNA set: GO0032981 mitochondrial respiratory chain complex i assembly
